Organism: Mus musculus
Source: CellMarker 2.0
Tissue: Carotid artery
Condition: normal

Marker genes (4):
- Icam2 (intercellular adhesion molecule 2): experiment (PMID 33326796)
- Cdh5 (cadherin 5): experiment (PMID 33326796)
- Tie1 (tyrosine kinase with immunoglobulin-like and EGF-like domains 1): experiment (PMID 33326796)
- Pecam1 (platelet/endothelial cell adhesion molecule 1): experiment (PMID 33326796)

Cell type: Endothelial cell, Carotid artery
Cell Ontology: CL:0000115
Papers: Endothelial Reprogramming by Disturbed Flow Revealed by Single-Cell RNA and Chromatin Accessibility Study. Cell reports 2020 (PMID 33326796)
